right lung development
Rattus norvegicus, Gene Ontology annotations

The biological process whose specific outcome is the progression of a right lung from an initial condition to its mature state. This process begins with the formation of the right lung and ends with the mature structure. The right lung is the lung which is on the right side of the anterior posterior axis looking from a dorsal to ventral aspect.

Identifier: GO:0060458
Synonyms: right pulmonary development
Parent terms: is a lung development
Child terms with annotated genes: right lung morphogenesis (1)
Aspect: biological process
Evidence codes: ISO sequence orthology

Genes annotated directly (1):
- Shh (sonic hedgehog signaling molecule): acts upstream of or within, ISO

Further genes annotated to more specific terms (1):
Foxf1
